# EPS8 signaling adaptor family (EPS8)

Organism: Homo sapiens
Source: HGNC gene groups

References: PMID:12620401.

Members (4):
- EPS8 (EGFR pathway substrate 8, signaling adaptor)
- EPS8L1 (EPS8 signaling adaptor L1)
- EPS8L2 (EPS8 signaling adaptor L2)
- EPS8L3 (EPS8 signaling adaptor L3)

Identifier: HGNC group 2253
